increased bone strength
Mus musculus, Mouse Genome Informatics, Mammalian Phenotype annotations of single-gene genotypes

increased ability of bone to endure the application of force without yielding or breaking

Identifier: MP:0004149
Parent terms: is a abnormal bone strength
Child terms with annotated genes: decreased susceptibility to bone fracture (3); increased femur yield load (1)

Genes whose perturbation gives this phenotype (11):
- Adipoq (adiponectin, C1Q and collagen domain containing): Adipoq<tm1Ish>/Adipoq<tm1Ish> PMID:23684624
- Ager (advanced glycosylation end product-specific receptor): Ager<tm1.1Arnd>/Ager<tm1.1Arnd> PMID:16403440
- Cav1 (caveolin 1, caveolae protein): Cav1<tm1Mls>/Cav1<tm1Mls> PMID:17550335
- Esr2 (estrogen receptor 2 (beta)): Esr2<tm1Mma>/Esr2<tm1Mma> PMID:17535856
- Frzb (frizzled-related protein): Frzb<tm1.1Fplu>/Frzb<tm1.1Fplu> PMID:18050203
- Gt(ROSA)26Sor (gene trap ROSA 26, Philippe Soriano): Gt(ROSA)26Sor<tm1.2(CAG-PLS3,-GFP)Bwir>/Gt(ROSA)26Sor<+> PMID:30204862
- Lrp4 (low density lipoprotein receptor-related protein 4): Lrp4<tm1.1Pg>/Lrp4<tm1.1Pg> PMID:28477420; Lrp4<tm1.1Pg>/Lrp4<+> PMID:28477420
- Mir188 (microRNA 188): Mir188<em1Xhl>/Mir188<em1Xhl> PMID:25751060
- Notum (notum palmitoleoyl-protein carboxylesterase): Notum<Gt(OST172035)Lex>/Notum<Gt(OST172035)Lex> PMID:30622831; Notum<Gt(OST172035)Lex>/Notum<+> PMID:30622831
- Sost (sclerostin): Sost<tm1Paz>/Sost<tm1Paz> PMID:18269310
- Spns2 (SPNS lysolipid transporter 2, sphingosine-1-phosphate): Spns2<tm1a(KOMP)Wtsi>/Spns2<tm1a(KOMP)Wtsi> PMID:24652767

Further genes annotated to more specific terms (4):
- Tlr4 (toll-like receptor 4)
- Ccr2 (C-C motif chemokine receptor 2)
- Cd14 (CD14 antigen)
- Rab33b (RAB33B, member RAS oncogene family)
